Organism: Acinetobacter baumannii AB5075
Source: iModulonDB, dataset precise139
Method: independent component analysis of an RNA expression compendium
Expression variance explained: 0.42%

Member genes:
- hppD (ABUW_0066): 4-hydroxyphenylpyruvate dioxygenase [Amino acid transport and metabolism]
- ABUW_0068: glyoxalase/bleomycin resistance protein/dioxygenase [Amino acid transport and metabolism]
- maiA (ABUW_0069): maleylacetoacetate isomerase [Carbohydrate transport and metabolism]
- fahA (ABUW_0070): fumarylacetoacetase [Secondary metabolites biosynthesis, transport, and catabolism]
- aroP1 (ABUW_0071): aromatic amino acid transport protein [Amino acid transport and metabolism]
- pcaK2 (ABUW_2628): 4-hydroxybenzoate transporter [Amino acid transport and metabolism]

iModulon: Tyrosine iModulon
Function: Tyrosine transport and metabolism
Category: Amino acid metabolism
